Organism: Homo sapiens
Source: TransmiR v3, ChIP-seq

Level 1: binding at a predicted promoter (32):
hsa-let-7e, hsa-mir-10396b, hsa-mir-10399, hsa-mir-10401, hsa-mir-11399, hsa-mir-12118, hsa-mir-12136, hsa-mir-1231, hsa-mir-125a, hsa-mir-130b, hsa-mir-148b, hsa-mir-301b, hsa-mir-3648-1, hsa-mir-3908, hsa-mir-3940, hsa-mir-4530, hsa-mir-4659b, hsa-mir-4748, hsa-mir-504, hsa-mir-548aw, hsa-mir-548x, hsa-mir-6132, hsa-mir-629, hsa-mir-638, hsa-mir-6508,
hsa-mir-6724-1, hsa-mir-6724-2, hsa-mir-6724-3, hsa-mir-6724-4, hsa-mir-6793, hsa-mir-6892, hsa-mir-99b

Level 2: binding at a promoter supported by high-throughput data (3):
- hsa-mir-3174
- hsa-mir-5191
- hsa-mir-1205

Transcription factor: ZNF512 (zinc finger protein 512)
